Gene set: positive regulation of cell division (GO:0051781)
Species: Drosophila melanogaster
Database: FlyEnrichr library GO Biological Process GeneRIF Predicted zscore
Set type: genes predicted for the term from their co-expression with genes already linked to it

Genes (22):
- Ada3 (transcriptional Adaptor 3)
- Apc2 (Adenomatous polyposis coli 2)
- Bub3 (Bub3)
- Caf1-55 (Chromatin assembly factor 1, p55 subunit)
- Cbp80 (cap binding protein 80)
- Cdc6 (Cell division cycle 6)
- Cep135 (Centrosomal protein 135kDa)
- Chro (Chromator)
- CtBP (C-terminal Binding Protein)
- egg (eggless)
- gammaTub23C (gamma-Tubulin at 23C)
- HDAC1 (Histone deacetylase 1)
- Hel25E (Helicase at 25E)
- hpo (hippo)
- pnut (peanut)
- Prp40 (pre-mRNA processing factor 40)
- pzg (putzig)
- rump (rumpelstiltskin)
- Su(var)3-9 (Suppressor of variegation 3-9)
- Uba2 (Ubiquitin-like activating enzyme 2)
- Utx (Utx histone demethylase)
- wls (wntless)
